presynaptic dense core vesicle exocytosis
Canis lupus familiaris, Gene Ontology annotations

The secretion of molecules (e.g. neuropeptides and neuromodulators such as serotonin and dopamine) contained within a membrane-bounced dense in response to increased presynaptic cytosolic calcium levels.

Identifier: GO:0099525
Parent terms: is a calcium ion-regulated exocytosis of neurotransmitter; is a neuronal dense core vesicle exocytosis
Aspect: biological process
Evidence codes: IBA biological aspect of ancestor; IEA electronic annotation

Genes annotated directly (5):
- STXBP3 (syntaxin binding protein 3): involved in, IBA
- UNC13B (unc-13 homolog B): involved in, IEA
- STXBP2 (syntaxin binding protein 2): involved in, IBA
- UNC13A (unc-13 homolog A): involved in, IEA
- UNC13C (unc-13 homolog C): involved in, IEA
